GO term: microvesicle
Species: Macaca mulatta
Database: Gene Ontology annotations
Description: An extracellular vesicle released from the plasma membrane and ranging in size from about 100 nm to 1000 nm.
Identifier: GO:1990742
Synonyms: ectosome; extracellular microvesicle
Parent terms: is a extracellular vesicle
Aspect: cellular component
Evidence codes: IEA electronic annotation; ISS sequence or structural similarity

Genes annotated directly (2):
- DEFB1 (defensin beta 1): located in, IEA; ISS
- SLC30A3 (solute carrier family 30 member 3): is active in, IEA | located in, IEA

Genes annotated directly: is active in, IEA (4):
AP3D1, SNAPIN, AP3B1, BLOC1S6
